Nucleotide-sugar biosynthesis (NTSUB)
Drosophila melanogaster, FlyBase metabolic pathways

Identifier: FBgg0002138
Parent terms: subgroup of Carbohydrate metabolism (CARMET)
Child terms with annotated genes: Gdp-mannose biosynthesis from glucose (MANGPG) (7); Udp-glucuronate biosynthesis (UDPGAB) (3); Udp-n-acetylglucosamine biosynthesis (UDPGLAB) (9); Gdp-mannose biosynthesis from mannose (MANGPM) (5); Udp-xylose biosynthesis (UDPXYLB) (3); Galactose catabolism (GALCA) (6); De novo gdp-fucose biosynthesis (GDPFUC) (4); Cmp-n-acetylneuraminate biosynthesis (CMPNEB) (3)

Gdp-mannose biosynthesis from glucose (MANGPG) (7):
Hex-C, Gmppb, Mpi, Hex-A, Pmm2, Pgi, Gmppa

Udp-glucuronate biosynthesis (UDPGAB) (3):
frc sgl UGP

Udp-n-acetylglucosamine biosynthesis (UDPGLAB) (9):
nst Hex-C Gnpnat Gfat1 Gfat2 Pgi Hex-A mmy Nagk

Gdp-mannose biosynthesis from mannose (MANGPM) (5):
Pmm2 Gmppa Gmppb Hex-A Hex-C

Udp-xylose biosynthesis (UDPXYLB) (3):
frc, sgl, Uxs

Galactose catabolism (GALCA) (6):
CG10467 CG32444 Gale Galk Galt Pgm1

De novo gdp-fucose biosynthesis (GDPFUC) (4):
- nac (neuronally altered carbohydrate)
- Efr (ER GDP-fucose transporter)
- Gmd (GDP-mannose 4,6-dehydratase)
- Gmer (GDP-4-keto-6-deoxy-D-mannose 3,5-epimerase/4-reductase)

Cmp-n-acetylneuraminate biosynthesis (CMPNEB) (3):
- NANS (N-acetylneuraminic acid synthase)
- CG15771 (uncharacterized protein)
- Csas (CMP-sialic acid synthase)
